# platelet formation

Organism: Macaca mulatta
Source: Gene Ontology annotations
Aspect: biological process
Evidence codes: IBA biological aspect of ancestor; IEA electronic annotation

The process in which platelets bud from long processes extended by megakaryocytes.

Genes annotated directly (3):
- NBEAL2 (neurobeachin like 2): involved in, IBA; IEA
- CDC20 (cell division cycle 20): involved in, IBA
- CLEC1B (C-type lectin domain family 1 member B): involved in, IBA

Genes annotated directly: involved in, IEA (7):
GATA1, WDR1, ZFPM1, PTPRJ, TUBB1, MYH9, ACTN1

Identifier: GO:0030220
Synonyms: platelet extrusion
Parent terms: is a myeloid cell differentiation; is a anatomical structure formation involved in morphogenesis; part of platelet morphogenesis
